HMDB Metabolites of Enzymes
Organism: Homo sapiens
Source: Harmonizome
Biomolecular interactions between metabolites and proteins, such as processing enzymes, curated from literature

## Beta-Aminopropionitrile
An aminopropionitrile carrying an amino group at the beta-position. (Chemical Entities of Biological Interest Ontology, CHEBI_27413)
Genes: GGT1, GGT5, GGT6, GGT7

## Angiotensin III
Genes: AOPEP

## L-Glutamic acid 5-phosphate
Genes: ALDH18A1

## 4-(2-Amino-3-hydroxyphenyl)-2,4-dioxobutanoic acid
A dioxo monocarboxylic acid that has formula C10H9NO5. (Chemical Entities of Biological Interest Ontology, CHEBI_27593)
Genes: AADAT, KYAT1, KYAT3

## 4-Amino-1-piperidinecarboxylic acid
Genes: CES1, CES2

## 5-L-Glutamyl-taurine
Genes: CSAD, GGT1, GGT5, GGT6, GGT7

## Adenosine tetraphosphate
Genes: ACSS1, NUDT10, NUDT11

## Dihomo-gamma-linolenyl coenzyme A
Genes: ACOT1, ACOT2, ACOT4, ACOT7

## CL(20:2(11Z,14Z)/18:2(9Z,12Z)/18:2(9Z,12Z)/18:1(9Z))
Genes: APOH, CRLS1, LCLAT1

## N-Acetyl-L-alanine
An N-acetyl-L-amino acid that is L-alanine in which one of the nitrogens attached to the nitrogen is replaced by an acetyl group. (Chemical Entities of Biological Interest Ontology, CHEBI_40992)
Genes: CPS1, GLYAT, GLYATL1, GLYATL2, NAGS

## CL(20:4(5Z,8Z,11Z,14Z)/20:2(11Z,14Z)/18:2(9Z,12Z)/18:2(9Z,12Z))
Genes: APOH, CRLS1, LCLAT1

## CL(20:1(11Z)/18:2(9Z,12Z)/18:2(9Z,12Z)/18:1(9Z))
Genes: APOH, CRLS1, LCLAT1

## N-[(3a,5b,7a)-3-hydroxy-24-oxo-7-(sulfooxy)cholan-24-yl]-Glycine
Genes: GLYAT, GLYATL1, GLYATL2, GLYATL3

## Lumiracoxib
An amino acid that is phenylacetic acid which is substituted at position 2 by the nitrogen of 2-chloro-6-fluoroaniline and at position 5 by a methyl group. A highly selective cyclooxygenase 2 inhibitor, it was briefly used for the treatment of osteoarthritis, but was withdrawn due to concersns of hepatotoxicity. (Chemical Entities of Biological Interest Ontology, CHEBI_73044)
Genes: CYP1A2, CYP2C19, CYP2C9, PTGS1, PTGS2, UGT1A9

## Quercetin-4'-glucuronide
Genes: UGT1A1, UGT1A4, UGT1A6, UGT1A9, UGT2B4, UGT2B7

## p-Cresol glucuronide
Genes: UGT1A1, UGT1A4, UGT1A6, UGT1A9, UGT2B4, UGT2B7

## Digitoxin
Genes: ABCB1, ATP1A1, CYP11A1, CYP3A4, SLCO1A2, SLCO4C1

## 2-O-(4-O-Methyl-a-D-glucopyranuronosyl)-D-xylose
Genes: UGT1A1, UGT1A4, UGT1A6, UGT1A9, UGT2B4, UGT2B7

## Trabectedin
A tetrahydroisoquinoline alkaloid obtained from a Caribbean tunicate Ecteinascidia turbinata. Used for the treatment of soft tissue sarcoma and relapsed ovarian cancer. (Chemical Entities of Biological Interest Ontology, CHEBI_84050)
Genes: CYP2C19, CYP2C9, CYP2D6, CYP2E1, CYP3A4, PTGS1

## Trimethadione
Genes: CACNA1G, CYP2C19, CYP2C8, CYP2C9, CYP2E1, CYP3A4

## 2,8-Dihydroxyquinoline-beta-D-glucuronide
Genes: UGT1A1, UGT1A4, UGT1A6, UGT1A9, UGT2B4, UGT2B7

## Venlafaxine
A tertiary amino compound that is N,N-dimethylethanamine substituted at position 1 by a 1-hydroxycyclohexyl and 4-methoxyphenyl group. (Chemical Entities of Biological Interest Ontology, CHEBI_9943)
Genes: CYP2D6, HTR1A, HTR1B, HTR2A, SLC6A2, SLC6A4

## 3a,7a,12a-Trihydroxy-5b-24-oxocholestanoyl-CoA
Genes: ACAA1, ACAA2, HADHB, HSD17B4, RDH13, SCP2

## 5-Androstenediol
Genes: AKR1D1, CYP19A1, HSD17B3, HSD3B1, HSD3B2, SRD5A1

## Dolichol phosphate
Genes: ALG5, DOLPP1, DPAGT1, DPM1, POMT1, POMT2

## (S)-Hydroxyhexanoyl-CoA
Genes: ECHS1, EHHADH, HADH, HADHA, HSD17B10, HSD17B4

## Magnesium Sulfate
A magnesium salt having sulfate as the counterion. (Chemical Entities of Biological Interest Ontology, CHEBI_32599)
Genes: CACNA1C, CACNA1S, CACNA2D1, CACNB1, CACNB2, CACNG1

## Quercetin 3-O-glucuronide
Genes: UGT1A1, UGT1A4, UGT1A6, UGT1A9, UGT2B4, UGT2B7

## O-Deethylated candesartan
Genes: ABCB1, AGTR1, CYP2C8, CYP2C9, PTGS1, UGT1A3

## 11beta,17beta-Dihydroxy-4-androsten-3-one
A 3-hydroxy steroid that has formula C19H28O3. (Chemical Entities of Biological Interest Ontology, CHEBI_81481)
Genes: HSD17B1, HSD17B12, HSD17B2, HSD17B6, HSD17B7, HSD17B8

